Transcription factor: SNAI2 (snail family transcriptional repressor 2)
Species: Homo sapiens
Database: ChEA3 tissue library, endocrine glands
Content: genes co-expressed with the factor in samples of this tissue

Co-expressed genes (300):
RP11-510M2.7, RP11-20O24.4, RP11-520H14.1, RPL37AP8, RPL6P8, RP11-364M6.1, RPL21P42, OSTCP1, MEX3A, RPSAP46, RP11-165H4.2, PI3, HNRNPA3P7, GS1-21A4.2, RP11-298C3.2, RTN4IP1, ZNF92, GNPDA2, CDC7, TWIST2, RP3-347M6.1, OR7A17, RPL5P32, RP11-752P2.2, TXNDC2,
CPHL1P, RP11-172F4.2, RP11-365H23.1, RPL37P1, RPL17P26, GPR63, RP11-417J1.3, RP11-404P21.8, POTEB, GABRB1, RP11-813P10.2, PRSS59P, HNRNPA1P65, PSMD8P1, IPPKP1, RP11-126O22.9, RP1-56K13.6, U66059.29, LLNLR-271C9.1, RP11-748L13.7, FABP5P1, EIF4BP8, MIX23P1, PRR25, PTGER4P2,
RAET1E, SP3P, RP11-401N16.2, CCR12P, RP11-305L7.5, CTD-2528L19.3, AC004980.8, RPS20P5, RP11-748L13.2, MTND4P5, RP11-453D16.2, SAGE4P, MTND1P27, NTSR1, RP11-380G5.3, RPL35AP32, OR7E104P, BTF3L4P4, CBX1P3, CTD-3107M8.1, OR5F1, CIR1P1, TEDDM2P, RP4-654H19.2, RP11-550C4.4,
KRTAP10-6, RP11-83M16.1, DRD5, SPCS2P1, RP4-603I14.3, RP11-368J22.2, RP11-169K17.2, OR1K1, CTC-550B14.1, NUFIP1, GLYATL2, OR52N4, CBX1P1, RP11-777B9.4, RP11-849F2.10, PPIAP27, RP11-49G2.4, AC138517.6, BOLA3P3, EYS, SNRPGP10, AC133141.1, CH17-8C20.5, RP11-167N24.3, TMEM270,
RPL12P15, RP11-486O13.3, AC004129.9, CALHM5, RPS3AP43, RPSAP66, CTB-31N19.4, DQX1, AC073551.1, RP11-452G18.2, RPL36AP29, BOLA2P2, NXNL1, CFL1P6, RP11-262D11.2, AC108448.2, AC109829.2, ADH5P4, RHBDF1P1, RAD23BP1, RPL17P25, SAMM50, CTC-329H14.1, RP11-126D17.1, NIFKP3,
MYL12BP1, RP11-629F19.1, PMCHL1, RNASE13, RPL7AP3, RP1-140K8.2, PPIAP23, RPS27AP2, RP11-8P13.1, GATA4, RP11-432F4.2, PDSS1, RP4-725G10.3, RPL37AP1, RPL37P23, AGGF1P8, GAPDHP24, MUCL1, RPL5P14, ARX, RPS18P6, AC010412.1, AC022405.1, TSSK6, RPL35P4,
MTND4P4, SMIM12, RP11-219G10.1, PABIR1, VWC2L, GXYLT1P5, ADAM8, RPGR, KRT18P60, RP4-781L3.1, RP11-360D2.2, SYCE2, RP11-83M16.3, HNRNPA1P56, SPDYE9, CTD-2515H24.1, AF121897.4, CYP2AB1P, MATN4, TTLL2, RP11-318A15.7, RPL21P123, CFL1P5, ZNF426, RP1-140J1.4,
VWA3B, RPL36AP13, RDH14, SPDYE19P, TSGA10IP, TMEM200A, AC080125.1, AC005752.10, RP11-221H10.2, CSRNP2, OVOS2P, PGM2, RPL9P18, RP11-561B11.1, RPL17P20, NUP210L, RP11-99A14.1, CNGA4, NPM1P31, LRRC71, OR6R2P, RP11-809N15.3, AC009414.1, MND1, PFN4,
AC008810.1, AL135745.1, RP11-70F11.2, TLCD5, RPL35P2, SNAPC5, RP11-347C18.1, TSPAN6, BRIX1, WASHC2EP, JPH4, DNAJC19P1, ANXA8, RP11-342F17.2, SYT3, OR8S1, DYNLT4, RP11-24M17.3, UBE2J2, ALMS1P1, HSP90AA5P, SAC3D1, YWHAZP3, RP11-85G20.1, RP11-8J23.1,
NXPE4, WASHC2FP, RP1-228P16.1, RP11-400K9.1, HENMT1, RSBN1, CLP1, RPS26P35, RPL37P15, CTD-2583A14.11, NIFK, TNPO3, TARM1, RP11-603J24.7, CTD-2325A15.3, RP11-21G15.1, CCDC82, NFE2L3P1, RP11-398J16.1, RPS15AP25, CTD-3105H18.14, DCP1B, CTD-2207O23.10, RP11-20I20.1, RP11-390F4.2,
MCF2, OTOG, LAMTOR3P2, RP11-133K1.1, RPS11P6, RPL23AP38, ENY2, EXO5, RPL23AP61, RPL21P4, RP11-275I14.2, RNF25, AC092798.2, RIMS1, CELA2A, BLK, AGMAT, RP11-366M4.1, RPS3AP14, RPL24P8, AC007041.2, RPL23AP3, KATNAL1, MAP1A, CTD-3214H19.12,
TOMM5, KB-1090H4.2, CLEC17A, PFN1P11, CFAP52, SULT1E1, SLC25A21, SRPRB, RPS26P2, FAM241B, ZNF581, ARF5, MYO16, RP11-762H8.2, DNAJA1P3, RP11-12A20.7, TEX15, RNF223, PPP2R3A, HNRNPA1L3, OTULIN, ACP3, GDPD2, RP11-379B18.1, RP11-234N17.1
